Organism: Homo sapiens
Source: Harmonizome dataset DISEASES Text-mining Gene-Disease Association Evidence Scores
Set type: disease
Association: gene-disease associations from automated text-mining of biomedical literature
Measurement: association by text-mining

Genes (45):
CD79A, ADA2, CD9, TOX, ZNF35, MCM8, SIX6, CD99, ABCA4, IFI30, DRD5, COL2A1, MYD88, STYK1, HES2, BLOC1S6, IRAK4, ERAP1, FLNB, IFNG, DRD1, ALOX12, NRL, WIPF2, CHL1,
MLXIPL, IL2, BAG1, CFD, IL10, P2RX7, NDUFS7, ADRB1, RAG2, NDUFS4, WDFY2, TLR2, ANG, LARS1, HLA-G, GGT1, CD4, MAOA, TLR4, KRT18

Gene set: congenital toxoplasmosis
A toxoplasmosis that involves a reactivated infection of the mother transmitted to the fetus during pregnancy. Spontaneous abortion and stillbirth may occur. (Human Disease Ontology, DOID_13336)
